Organism: Homo sapiens
Source: DSigDB
Evidence: PubChem bioassay activity

Targets (7):
- CHRM1 (cholinergic receptor muscarinic 1)
- CHRM5 (cholinergic receptor muscarinic 5)
- CYP19A1 (cytochrome P450 family 19 subfamily A member 1): Potency 54.4827 uM
- ESR1 (estrogen receptor 1): Potency 0.1949 uM; Potency 3.8571 uM; Potency 7.6411 uM; Potency 9.6885 uM
- MRGPRX1 (MAS related GPR family member X1)
- NR1I2 (nuclear receptor subfamily 1 group I member 2): Potency 44.6684 uM
- PPARD (peroxisome proliferator activated receptor delta): Ratio Potency (uM) 52.8725 uM

Compound: lindane
